Organism: Homo sapiens
Source: GenCC gene-disease validity submissions

Genes (1):
- BACH2 (BACH transcriptional regulator 2): moderate (autosomal dominant, Ambry Genetics); moderate (autosomal dominant, ClinGen) PMID:23728300 PMID:24309898; limited (autosomal dominant, Illumina) PMID:23728300 PMID:28530713; strong (autosomal dominant, Labcorp Genetics (formerly Invitae)) PMID:28530713 PMID:32185379; 2 more

Disease: immunodeficiency 60
Identifier: MONDO:0032723
